Organism: Homo sapiens
Source: miEAA, GO Annotations indirect mature

microRNAs (126):
hsa-miR-103a-3p hsa-miR-107 hsa-miR-1236-3p hsa-miR-1269a hsa-miR-1269b hsa-miR-128-3p hsa-miR-1288-3p hsa-miR-1296-5p hsa-miR-1301-3p hsa-miR-130b-5p hsa-miR-155-5p hsa-miR-1825 hsa-miR-1827 hsa-miR-190a-3p hsa-miR-1910-3p hsa-miR-192-3p hsa-miR-195-5p hsa-miR-199a-5p hsa-miR-199b-5p hsa-miR-19a-3p hsa-miR-19b-3p hsa-miR-200b-3p hsa-miR-200c-3p hsa-miR-24-3p hsa-miR-2467-3p
hsa-miR-26b-5p hsa-miR-27a-3p hsa-miR-27b-3p hsa-miR-30a-5p hsa-miR-3119 hsa-miR-3124-3p hsa-miR-3160-3p hsa-miR-3180-5p hsa-miR-3183 hsa-miR-340-5p hsa-miR-3612 hsa-miR-3679-3p hsa-miR-3690 hsa-miR-375-3p hsa-miR-376c-3p hsa-miR-377-5p hsa-miR-378a-3p hsa-miR-378b hsa-miR-378c hsa-miR-378d hsa-miR-378e hsa-miR-378f hsa-miR-378h hsa-miR-378i hsa-miR-3924
hsa-miR-3925-3p hsa-miR-422a hsa-miR-423-5p hsa-miR-4257 hsa-miR-4279 hsa-miR-429 hsa-miR-4310 hsa-miR-4446-5p hsa-miR-4477b hsa-miR-4487 hsa-miR-4515 hsa-miR-451a hsa-miR-4685-5p hsa-miR-4691-5p hsa-miR-4695-5p hsa-miR-4700-3p hsa-miR-4710 hsa-miR-4723-3p hsa-miR-4740-5p hsa-miR-4753-3p hsa-miR-4786-3p hsa-miR-490-3p hsa-miR-5011-5p hsa-miR-5047 hsa-miR-508-5p
hsa-miR-515-5p hsa-miR-5186 hsa-miR-519d-5p hsa-miR-519e-5p hsa-miR-526b-5p hsa-miR-539-5p hsa-miR-548ae-3p hsa-miR-548ah-3p hsa-miR-548aj-3p hsa-miR-548am-3p hsa-miR-548aq-3p hsa-miR-548j-3p hsa-miR-548x-3p hsa-miR-558 hsa-miR-5680 hsa-miR-5695 hsa-miR-580-3p hsa-miR-6086 hsa-miR-619-3p hsa-miR-650 hsa-miR-6504-3p hsa-miR-651-3p hsa-miR-6511a-5p hsa-miR-6515-3p hsa-miR-6516-5p
hsa-miR-656-3p hsa-miR-665 hsa-miR-6749-3p hsa-miR-6769b-3p hsa-miR-6792-3p hsa-miR-6793-3p hsa-miR-6795-3p hsa-miR-6807-5p hsa-miR-6817-3p hsa-miR-6826-3p hsa-miR-6837-5p hsa-miR-6873-3p hsa-miR-6887-3p hsa-miR-6892-3p hsa-miR-7-5p hsa-miR-7110-3p hsa-miR-7111-3p hsa-miR-7113-5p hsa-miR-7151-5p hsa-miR-7156-3p hsa-miR-7157-5p hsa-miR-7843-3p hsa-miR-7855-5p hsa-miR-877-5p hsa-miR-93-3p
hsa-miR-935

microRNA set: negative regulation of potassium ion transmembrane transporter activity (GO:1901017)
